# TG(20:4(8Z,11Z,14Z,17Z)/16:0/o-18:0)

Organism: Homo sapiens
Source: Harmonizome dataset HMDB Metabolites of Enzymes
Set type: metabolite
Association: protein-metabolite associations by manual literature curation
Measurement: association by literature curation

Genes (34):
- APOA1 (apolipoprotein A1)
- APOA4 (apolipoprotein A4)
- APOA5 (apolipoprotein A5)
- APOB (apolipoprotein B)
- APOC3 (apolipoprotein C3)
- APOE (apolipoprotein E)
- CD36 (CD36 molecule (CD36 blood group))
- CEL (carboxyl ester lipase)
- CES1 (carboxylesterase 1)
- CETP (cholesteryl ester transfer protein)
- CPT1A (carnitine palmitoyltransferase 1A)
- CPT1B (carnitine palmitoyltransferase 1B)
- CPT2 (carnitine palmitoyltransferase 2)
- DGAT1 (diacylglycerol O-acyltransferase 1)
- DGAT2 (diacylglycerol O-acyltransferase 2)
- LIPA (lipase A, lysosomal acid type)
- LIPC (lipase C, hepatic type)
- LIPE (lipase E, hormone sensitive type)
- LIPF (lipase F, gastric type)
- LIPG (lipase G, endothelial type)
- LPL (lipoprotein lipase)
- MGLL (monoglyceride lipase)
- MOGAT1 (monoacylglycerol O-acyltransferase 1)
- MOGAT2 (monoacylglycerol O-acyltransferase 2)
- MOGAT3 (monoacylglycerol O-acyltransferase 3)
- MTTP (microsomal triglyceride transfer protein)
- P4HB (prolyl 4-hydroxylase subunit beta)
- PLB1 (phospholipase B1)
- PNLIP (pancreatic lipase)
- PNLIPRP1 (pancreatic lipase related protein 1)
- PNLIPRP2 (pancreatic lipase related protein 2 (gene/pseudogene))
- PNPLA3 (patatin like domain 3, 1-acylglycerol-3-phosphate O-acyltransferase)
- PNPLA4 (patatin like domain 4, phospholipase and triacylglycerol lipase)
- SLC27A1 (solute carrier family 27 member 1)

Link: http://www.hmdb.ca/metabolites/HMDB55550
